ventricular cardiac muscle tissue development
Homo sapiens, Harmonizome dataset GO Biological Process Annotations 2015

The process whose specific outcome is the progression of ventricular cardiac muscle over time, from its formation to the mature structure. (Gene Ontology, GO_0003229)

Link: http://amigo.geneontology.org/amigo/term/GO:0003229
Set type: biological process

Genes (7):
- COL14A1 (collagen type XIV alpha 1 chain)
- DSG2 (desmoglein 2)
- GATA4 (GATA binding protein 4)
- ID2 (inhibitor of DNA binding 2)
- NKX2-5 (NK2 homeobox 5)
- PPP1R13L (protein phosphatase 1 regulatory subunit 13 like)
- TBX5 (T-box transcription factor 5)
